Organism: Mus musculus
Source: RegNetwork

Targets (1089):
4921524J17Rik, 9330159F19Rik, A130010J15Rik, Abat, Abcd2, Abhd17b, Abl1, Abl2, Acap2, Actc1, Actn1, Actr1a, Acvr1, Acy1, Adam11, Adam12, Adam19, Adam22, Adam9, Adamts3, Adamts6, Adamts9, Adgra2, Adgra3, Ado,
Adra1d, Adra2a, Adra2b, Adrb1, Adrb2, Afap1l2, Aff4, Agk, Ago2, Ahnak, Akap14, Alpk3, Amer1, Amotl1, Amotl2, Ankhd1, Ankrd17, Ankrd52, Ap2a1, Ap3m1, Ap3s1, Ap4b1, Ap4e1, Apba1, Apbb3,
Apc, Arf4, Arfgef1, Arhgef3, Arhgef6, Arid1a, Arid3a, Arid4a, Arid4b, Arid5b, Arl4c, Arl6ip5, Arl6ip6, Arl8b, Arpp19, Asb3, Ascc3, Atad2, Atf1, Atg5, Atl2, Atp2a2, Atp2b1, Atp2b2, Atp6v0d1,
Atp6v1c1, Atp8a1, Atp8b1, Atp8b2, AU022751, Avl9, AW555464, Azin1, B3gnt5, B4galt5, B4galt6, Bach1, Bach2, Bahd1, Baz2b, BC021891, BC030336, BC031353, BC037034, BC067074, Bcar3, Bcl11b, Bcl2, Bcl2l11, Bcl6,
Bclaf1, Bcor, Bdnf, Bdp1, Bean1, Becn1, Bend3, Bnc1, Bnip3l, Braf, Brap, Brd1, Brd10, Brdt, Brwd3, Bsn, Btaf1, Btbd10, C9orf72, Ca10, Cacna1d, Cadm2, Cadps, Calb2, Calcr,
Calu, Camk2d, Camk2n1, Camta1, Cand1, Capn5, Capn7, Caprin1, Capza1, Cars1, Cbfb, Cblb, Cbx1, Cbx2, Ccdc117, Ccdc120, Ccdc122, Ccdc178, Ccdc28a, Ccdc43, Ccdc97, Ccl3, Ccne2, Ccnjl, Ccnk,
Ccnt2, Cdc37l1, Cdh20, Cdk19, Cdkl2, Ceacam1, Cebpb, Cecr2, Celf2, Celf3, Celf4, Celf5, Celsr3, Cep170, Cep350, Cep41, Cfl2, Chd1, Chd1l, Chd5, Chd7, Chka, Chl1, Chst1, Chst12,
Chst2, Cib1, Cib4, Cimap1b, Clec14a, Clock, Cmpk2, Cnot6, Cnot9, Cnr1, Cnst, Cntd1, Cntn4, Cog3, Col13a1, Col9a3, Cops7b, Cox7a2l, Cox7b, Cpeb3, Cpne5, Cpne8, Cpsf6, Cracd, Cracdl,
Csnk1a1, Csnk1g1, Ctbp1, Ctdspl2, Cth, Cthrc1, Ctla4, Ctnnd2, Cul2, Cxcl17, Cxcr4, Cyb5b, Cyp24a1, Cyp46a1, Cyria, Cysltr1, Dab1, Dag1, Dagla, Dalrd3, Dcaf8l, Dcbld1, Dcp2, Dcun1d3, Dcx,
Ddit4, Ddx19b, Ddx46, Defa20, Defa21, Defa22, Defb42, Dennd10, Dennd2c, Deptor, Desi2, Det1, Dexi, Dgkz, Dhx40, Dio2, Dlg5, Dlgap1, Dlgap4, Dll4, Dmd, Dnajc13, Dnmt3a, Doc2a, Dock4,
Dock7, Dolpp1, Dpy19l1, Dpysl2, Draxin, Drd1, Dsc2, Dstyk, Dtna, Dync1li1, E2f3, E2f7, Eaf1, Ebf3, Eda, Edc3, Edem3, Edn2, Ednra, Ednrb, Eea1, Eed, Efna3, Efr3a, Ehbp1,
Eif2b2, Eif5a2, Elavl2, Elavl4, Elfn2, Ell, Ell2, Elmod2, Elovl5, Emb, Eml1, Eml4, Enox2, Epb41, Epb41l3, Epb41l4b, Epc1, Epc2, Ephb2, Erc2, Erlin1, Errfi1, Esco1, Esrrg, Etaa1,
Eva1c, Exo5, Extl2, Eya2, F830045P16Rik, Fa2h, Faf2, Fam110b, Fam131b, Fam13a, Fam13c, Fam199x, Fam20b, Fam43a, Fam91a1, Fap, Fastkd3, Fbxl20, Fbxo28, Fbxo32, Fbxo34, Fbxo42, Fbxo45, Fbxw2, Fcho2,
Fgd6, Fgf20, Fhip2a, Fhod3, Fign, Fkbp3, Flcn, Flvcr1, Flvcr2, Fndc3a, Fndc3b, Fnip2, Fosl2, Foxb1, Foxd1, Foxg1, Foxo3, Frk, Frmd4a, Frmd6, Frmpd1, Frmpd4, Frzb, Fst, Fubp1,
Fubp3, Fxr1, Fyn, Fzd2, Gabra2, Gabrb1, Gadd45gip1, Galnt1, Galnt13, Galnt2, Galnt3, Galnt7, Garre1, Gas2, Gatm, Gclc, Gcnt2, Gda, Gdnf, Gem, Gfpt2, Gigyf1, Gigyf2, Gja1, Gjc2,
Gjd2, Glcci1, Glce, Gldc, Gli2, Gmeb1, Gmeb2, Gmnc, Gna13, Gnai2, Gnao1, Gnaq, Gnpda1, Golga1, Golga4, Got2, Gpr45, Gpt2, Gramd2a, Grb10, Grhl2, Gria2, Grm3, Grm5, Gskip,
Gtf2a1, Gtf2e2, Gtf2h1, Gxylt1, Gzf1, Haus4, Hdac9, Hddc3, Hectd2, Hecw1, Herc2, Herc4, Hic2, Hipk1, Hlf, Hlx, Hnrnpul2, Hoxa1, Hoxa11, Hoxb4, Hoxb8, Hpse, Hspa14, Hspa5, Htr4,
Htra1, Hycc1, Hycc2, Ide, Idh1, Ier5, Iffo2, Ifnar2, Igf1r, Igf2r, Igsf1, Igsf3, Ikzf2, Il1a, Il2, Ino80d, Insig2, Insyn2a, Ip6k3, Ipmk, Irf4, Irs1, Irs4, Irx4, Isca2,
Itfg1, Itga8, Itga9, Itgb3, Itpk1, Itsn1, Ivns1abp, Jade2, Jak1, Jdp2, Josd1, Jph4, Kansl2, Katnbl1, Kcna4, Kcnmb2, Kctd3, Kctd5, Kctd7, Kctd8, Kdm3a, Khnyn, Kif16b, Kirrel2, Klf10,
Klf12, Klf8, Klf9, Klhl15, Klhl20, Klhl41, Kmt2a, Kmt2c, Kpna6, Kras, Kremen1, Lactb, Lamp2, Lamp3, Large1, Larp4, Lats2, Lclat1, Lcorl, Lepr, Lgi1, Lhx8, Lhx9, Lifr, Limch1,
Lin28a, Lin28b, Lin7c, Lingo2, Lmbr1l, Lnpep, Lnpk, Lonrf1, Lox, Lpar3, Lpp, Lrch2, Lrch3, Lrfn2, Lrrc17, Lrrc58, Lrrc8d, Lrrfip2, Lrrk2, Lum, M1ap, Mab21l1, Maf, Mafg, Magel2,
Magi2, Magi3, Maml1, Man1a2, Map3k1, Map3k12, Map3k13, Map3k5, Mapk8, Mapre1, Marchf6, Marcks, Mast4, Mat2a, Matr3, Mbnl1, Mbnl2, Mbnl3, Mboat1, Mbtd1, Mbtps2, Mcf2, Mcf2l, Me1, Mecp2,
Med12l, Meiob, Meis2, Mettl3, Mex3b, Mex3c, Mfhas1, Mfsd11, Mfsd6, Mia2, Mical1, Mical2, Mid1ip1, Mid2, Mier2, Mier3, Mims2, Mitd1, Mkrn3, Mlxip, Mmd, Mnt, Mobp, Mov10, Mpped2,
Msi2, Mta1, Mtdh, Mthfd1l, Mttp, Mybl2, Myh10, Myh9, Myo5a, Myzap, Mzt1, Nacc2, Nadk, Nagpa, Nalf1, Nap1l3, Nap1l5, Nav1, Nav3, Ncald, Ncam1, Nck2, Ncor2, Ncs1, Ndel1,
Necap1, Nectin3, Nedd4, Nedd4l, Nefl, Negr1, Nek7, Neurod1, Neurod6, Nf1, Nfat5, Nfatc3, Nfia, Nfib, Nfyb, Ngdn, Nhlh2, Nhsl3, Nid1, Nipal1, Nkain2, Nkx2-2, Nlgn1, Nol4l, Nop9,
Notch1, Nr2f2, Nr3c1, Nr3c2, Nr6a1, Nrbf2, Nrbp1, Nrep, Nrip1, Nrp2, Nrxn3, Nsd1, Nsf, Nsg1, Nt5e, Ntng1, Nuak1, Nufip2, Nus1, Odz3, Omg, Onecut2, Ophn1, Orc2, Ott,
Otud4, P4ha1, P4ha2, Pak5, Pakap, Palb2, Pank3, Papola, Parp16, Pawr, Pbrm1, Pcdh10, Pcdh17, Pcdh19, Pcdh20, Pcgf5, Pcnx2, Pdcd10, Pdcd5, Pdcl, Pde7a, Pdgfrb, Pdss1, Peak1, Peli1,
Peli2, Per2, Pfn2, Pggt1b, Pgm2, Phc3, Phf13, Phf20, Phf6, Phip, Phlpp1, Phtf2, Picalm, Piga, Pik3cd, Pik3r2, Pip4k2a, Pip4k2b, Pip5k1b, Pitpnc1, Pitpnm2, Pknox2, Plagl2, Plch1, Plcxd3,
Plekho2, Plgrkt, Plppr4, Plxna2, Plxnc1, Pnisr, Pnkd, Pnn, Pnpla8, Polr3e, Polr3g, Pon2, Pou4f2, Ppa1, Pparg, Ppargc1a, Ppargc1b, Ppcs, Ppfia2, Ppid, Ppig, Ppp1r12a, Ppp1r14c, Ppp1r9a, Ppp2r1b,
Ppp3ca, Ppp3cb, Ppp3r1, Ppp4r4, Pptc7, Pramel13, Prdm1, Prickle1, Prkaa2, Prkra, Prl2a1, Prl8a6, Prlr, Proser1, Prrt2, Prtg, Prune2, Psd3, Psen2, Psmd7, Psme3, Ptbp2, Ptbp3, Ptgfrn, Ptp4a1,
Ptpn13, Ptpn2, Ptpn21, Pum1, Pus10, Pxn, Qki, R3hdm1, Rab11a, Rab15, Rab27b, Rab32, Rab38, Rab8a, Rabgap1l, Rabl6, Rad23b, Rai14, Ranbp10, Rap1b, Rap2c, Rapgef2, Rapgef4, Rarb, Rarg,
Rasa1, Rasa2, Rasal2, Rasd1, Rasgef1a, Rasgef1b, Rassf10, Rbfox1, Rbm27, Rc3h2, Reep1, Reep3, Rev1, Rev3l, Rfx6, Rfx7, Rgcc, Rgs2, Rgs8, Rhebl1, Rimbp2, Rlf, Rlim, Rmnd5a, Rnf122,
Rnf169, Rnf220, Rnf24, Rnf44, Rnf6, Rnmt, Rock2, Rora, Rpia, Rprd2, Rps6ka2, Rps6ka5, Rrad, Rubcnl, Runx1, Rwdd4a, Sack1f, Sall4, Samd4, Samd8, Samtor, Sap30, Satb2, Sbf1, Sbk1,
Sbno1, Scamp1, Scaper, Scara5, Scml2, Scn1a, Scn2a, Scn3a, Scn8a, Scn9a, Scyl3, Sdad1, Sec23a, Sec23b, Sec24a, Sec61a2, Sel1l3, Sema3a, Sema6d, Septin7, Septin8, Serpine1, Setd3, Setd5, Setd7,
Sgcb, Sgk3, Sh3rf1, Shoc2, Siah2, Sik3, Sirt1, Sis, Six1, Six4, Skil, Skp2, Slc10a7, Slc12a6, Slc1a2, Slc25a14, Slc30a4, Slc35a3, Slc35d3, Slc35f1, Slc35f3, Slc35f4, Slc36a1, Slc38a2, Slc38a4,
Slc38a7, Slc39a11, Slc41a2, Slc4a7, Slc5a11, Slc5a3, Slc6a4, Slc6a6, Slc6a9, Slc72a1, Slc7a10, Slc7a11, Slc7a6, Slco5a1, Smad1, Smap1, Smap2, Smarcd2, Smc1a, Smim14, Snai1, Snai2, Snx18, Snx2, Snx27,
Snx30, Snx33, Socs1, Socs3, Socs6, Son, Sorcs3, Sos1, Sox12, Sox9, Sp4, Spcs3, Spen, Spint2, Spock3, Sptssb, Srgap3, Srsf10, Srsf2, Srsf7, Ssbp2, Ssx2ip, St8sia4, Stac, Stag1,
Stag2, Stc1, Stim2, Stk35, Stk39, Stox2, Strip1, Stx12, Stxbp5, Styx, Susd6, Swt1, Sybu, Syn2, Syngr3, Synj2, Sypl1, Tab3, Tank, Taok1, Tasp1, Tbc1d10b, Tbc1d15, Tbl1xr1, Tbpl1,
Tbx22, Tbxas1, Tcerg1, Tcf4, Tcfl5, Tcp11l1, Tcp11l2, Tdg, Tent2, Tent4b, Tet1, Tex14, Tia1, Timp3, Tm6sf1, Tmcc1, Tmed2, Tmed7, Tmeff1, Tmem121, Tmem181a, Tmem62, Tmem87a, Tmod2, Tmod3,
Tnrc6a, Tnrc6b, Tnrc6c, Tomm5, Tor1b, Tpd52l2, Tpm4, Trim33, Trim36, Trio, Trp53inp1, Trpc4, Trpm7, Trps1, Tshb, Tspan2, Tspan33, Ttbk1, Ttbk2, Ttc39a, Ttc39b, Ttll7, Tubgcp3, Tulp4, Tusc3,
Tvp23b, Twf1, Ube2d2a, Ube2d3, Ube2i, Ube2j1, Ube2o, Ube2r2, Ube2t, Ube2v2, Ube3c, Ubn1, Ubn2, Ugt8a, Unc5c, Unkl, Urm1, Usp14, Usp2, Usp45, Usp47, Usp48, Usp49, Vamp3, Vapa,
Vat1, Vat1l, Vav3, Vip, Vkorc1l1, Vopp1, Vps26b, Vps33a, Vps35, Washc4, Wbp1l, Wdr44, Wdr7, Wdr82, Wipf1, Wwtr1, Xkr4, Xpo1, Xpr1, Yaf2, Yeats4, Yod1, Ypel2, Ypel5, Ythdc1,
Ythdf3, Ywhag, Ywhaz, Yy1, Zbtb18, Zbtb34, Zbtb39, Zbtb41, Zbtb44, Zbtb7a, Zc3h6, Zc3hc1, Zcchc14, Zcchc2, Zcchc24, Zdhhc17, Zdhhc20, Zdhhc21, Zdhhc6, Zeb2, Zfand5, Zfc3h1, Zfhx3, Zfp148, Zfp275,
Zfp36l2, Zfp507, Zfp518a, Zfp521, Zfp608, Zfp644, Zfp704, Zfp706, Zfp711, Zfp746, Zfx, Zfyve26, Zic4, Znrf1

Regulator: mmu-miR-384-5p
